Compound: PD242673
Species: Homo sapiens
Database: Probes & Drugs

Targets (5):
- ALDH1A1 (aldehyde dehydrogenase 1 family member A1): biochemical pActivity 4.6
- HPGD (15-hydroxyprostaglandin dehydrogenase): biochemical pActivity 4.55
- KDM4E (lysine demethylase 4E): biochemical pActivity 6.1
- LMNA (lamin A/C): biochemical pActivity 4.45
- NOTUM (notum, palmitoleoyl-protein carboxylesterase): cellular pActivity 5.97
